Organism: Homo sapiens
Source: ChEA3 tissue library, innate immunity
Content: genes co-expressed with the factor in samples of this tissue

Co-expressed genes (300):
FRMD8, ABL2, ATF3, RABGEF1, ZBED8L, SCAF4, SH3GL1P1, ZNF350, BMS1P22, TJAP1, ZNF597, ZNF701, BTBD19, OR10V3P, RP11-456P18.2, FNIP2, SUPT7L, GOLGA8F, AC096582.9, CYP21A2, DOT1L, TP53BP2, SMPD4P1, TGIF1, ZNF222,
MYO18A, ZNF267, MAFG, FKRP, PPP4R1L, ZNF223, PRKAG2, RC3H1, SNX9, COQ10B, TEX10, RTEL1-TNFRSF6B, MAFK, PLK3, PIM3, CC2D1B, NRL, HNRNPA3P15, IL1R1, GUCD1, ZFYVE28, JARID2, NFE2L2, CH17-472G23.4, AC004980.10,
ZNF300P1, RP11-384K6.6, UBA52P6, STX3, ALKBH1, DCP1A, GOLGA8G, FLCN, BCAR3, ARHGEF2, CTD-2290P7.1, BAG3, IER5, ZNF415P1, SIK3, IRAK2, UNGP3, AC016142.1, AC104981.1, AL133335.1, BRI3P1, HMGN2P19, ACNATP, RP11-252A24.8, TAS2R50,
DEFB108B, OR5C1, RP11-763B22.3, RP11-68I18.2, RP11-712B9.5, RP11-162I7.2, RP11-115M14.1, RNF185, BUD13P1, RP11-662B19.1, IGHV1-18, SLC38A8, RP11-320P11.1, ATP6V0CP3, RP11-78F17.3, MSS51, ETS2, GMEB2, AC011933.2, RP11-362I1.2, TRIM80P, EIF4BP5, SAV1, ELK1, SERPINB2,
CH17-39B16.5, SPDYE17, AL022578.1, ZNF547, CHFR, AC114812.9, RP11-1H15.1, PATL2, RP11-727A23.8, RP11-294C11.5, RP11-388G3.1, AC096921.2, MED17, E2F6, ZNF646, RP11-335F8.2, GS1-124K5.12, UBAP1, MED28P7, FICD, UIMC1, IGLV2-14, RP11-732A19.1, SLC13A4, BCL6,
IL6R, BRPF3, AC016582.2, AC017035.2, CCDC33, RP11-754I20.3, CTD-2102P23.1, RP11-113A11.1, STARD8, RPS18P6, NABP1, MMP19, MAFF, ARHGAP10, YTHDF2P1, IL4R, RP11-429P3.2, ZNF140, HEATR9, CDKN1A, RP11-286N22.8, CTD-2158P22.1, RAMACL, FAM90A2P, ZNF461,
RFFL, AMPD3, ZNF98, ELL, HMGN2P20, AL137860.1, ZBTB43, DNAI2, AGAP6, INSIG1, LRRFIP2, UGT2B4, LGALS9DP, ZC3H12A, MRPS18AP1, ADH7, RP13-488H8.1, LMO7DN, LCP2, USP44, FBXL12, KLHL21, ITGAD, TICAM1, AFG2B,
CSNK1G2P1, HBP1, RPL36AP26, LRCH1, RPS3P7, CCT7P1, CFLAR, IGHV5-78, LONRF3, ZNF687, LRIF1, MLLT6, LITAF, CICP14, ARL8B, WDR20, RP11-7G12.1, SDC4, MSMP, TOMM20P4, ACSL5, ANKLE2, MAP2K3, RP11-759F5.1, TNFRSF10A,
FBRS, RP1-278E11.3, ALG2, RP11-266K4.1, USP12, NRBF2, PLEKHM2, SUMO1P4, SNTG2, PRR5-ARHGAP8, RPL21P129, CCDC17, CLCN3P1, SOCS3, SNX29P2, WHAMM, CICP7, ST13P4, REXO1, GTF2IP14, ALKAL2, UBOX5, LSMEM1, ABRAXAS2, TBC1D22B,
RP11-218F4.2, RP11-443P15.2, RYBP, MAPKBP1, RPSAP21, ARIH2OS, PPP2R2D, NEB, LATS2, AZGP1, EMP1, HNRNPA3P7, SFMBT1, GORAB, WBP4, SMIM3, NFKBIA, SLCO4A1, SCML1, EPG5, GJB2, MECP2, CTDP1, RP1-130H16.18, OTUD5,
SUPT6H, ABCD1, PDE8A, FAM169BP, PDE12, EDC3, ALDH8A1, CDK11A, RP11-592N21.1, ZNF317, AC010733.5, ZNF528, NDEL1, IER3, ST13P6, ZNF513, NPC1, CPLX4, ZNFX1, SIRT7, SMPD2, ITGAX, RPS10P16, SLC25A1P5, ZNF654,
TJP2, DAGLA, BOLA2P2, MAMLD1, SQSTM1, RUNX1, ZNF615, MGAT2, C10orf95, ADNP2, IGHV1-69, BCL2L1, KLHL14, SBNO2, RP11-486B10.4, KMO, AC073465.3, ZCCHC2, YRDC, DNAJB9, DNAJB6, AC013461.1, DNAJB5, SLC25A34, PPP1R15B

Transcription factor: ZNF274 (zinc finger protein 274)
